InterPro Predicted Protein Domain Annotations
Organism: Homo sapiens
Source: Harmonizome
Protein domains predicted for gene products based on sequence similarity to known domain signatures

## E3 SUMO-protein ligase PIAS2
Genes: PIAS2

## Hexokinase, conserved site
Genes: GCK, HK1, HK2, HK3, HKDC1

## Tis11B-like protein, N-terminal
Genes: ZFP36L1, ZFP36L2

## Cleavage/polyadenylation specificity factor, A subunit, C-terminal
Genes: CPSF1, DDB1, SF3B3

## Band 4.1, C-terminal
Genes: EPB41, EPB41L1, EPB41L2, EPB41L3

## Uncharacterised protein family UPF0405
Genes: ELP6

## DG-type SEA domain
Genes: DAG1

## Opioid growth factor receptor (OGFr) conserved domain
Genes: OGFR, OGFRL1

## Voltage-dependent calcium channel,T-type, alpha-1G subunit
Genes: CACNA1G

## Dishevelled family
Genes: DVL1, DVL2, DVL3

## Eukaryotic translation initiation factor 3 subunit G, N-terminal
Genes: EIF3G

## Potassium channel, voltage dependent, Kv4.1
Genes: KCND1

## Tumour necrosis factor receptor 4
Genes: TNFRSF4

## Proliferating cell nuclear antigen, PCNA, C-terminal
Genes: PCNA

## Adaptor protein Cbl, EF hand-like
Genes: CBL, CBLB, CBLC

## Uncharacterised protein family UPF0573/UPF0605
Genes: CIMIP2C, CIMIP2A, CIMIP2B

## Adenylosuccinate synthetase isozyme 1, chordates
Genes: ADSS1

## Fungal lipase-like domain
Genes: DAGLA, DAGLB

## FAST kinase leucine-rich
Genes: FASTK, FASTKD1, FASTKD2, FASTKD3, FASTKD5, FASTKD4

## Ribosomal protein L18e, conserved site
Genes: RPL18

## Peptidase A1, beta-site APP cleaving enzyme 1, BACE 1
Genes: BACE1

## Receptor-transporting protein 3
Genes: RTP3

## Pre-rRNA-processing protein IPI1/Testis-expressed sequence 10 protein
Genes: TEX10

## Interleukin-17 receptor C/E, N-terminal
Genes: IL17RC, IL17RE, IL17REL

## Adaptor protein Cbl, SH2-like
Genes: CBL, CBLB, CBLC

## BCS1, N-terminal
Genes: BCS1L

## CDT1 Geminin-binding domain-like
Genes: CDT1

## Conserved oligomeric Golgi complex, subunit 2, N-terminal
Genes: COG2

## TFIIEalpha/SarR/Rpc3 HTH domain
Genes: GTF2E1

## FACT complex subunit Spt16, N-terminal lobe domain
Genes: SUPT16H

